Organism: Homo sapiens
Source: Enrichr library GeDiPNet 2023
Set type: genes associated with a disease
Resource: http://gedipnet.bicnirrh.res.in/

Genes (11):
- TTN-AS1 (TTN antisense RNA 1)
- RNU4ATAC (RNA, U4atac small nuclear)
- DTNA (dystrobrevin alpha)
- SDHA (succinate dehydrogenase complex flavoprotein subunit A)
- MYBPC3 (myosin binding protein C3)
- DNAJC19 (DnaJ heat shock protein family (Hsp40) member C19)
- SDHD (succinate dehydrogenase complex subunit D)
- TTN (titin)
- SDHB (succinate dehydrogenase complex iron sulfur subunit B)
- SDHAF1 (succinate dehydrogenase complex assembly factor 1)
- WWTR1 (WW domain containing transcription regulator 1)

Gene list: Noncompaction Cardiomyopathy
